# Effector (EMRA) CD8+ T cell, Blood, Chronic lymphocytic leukemia

Organism: Homo sapiens
Source: CellMarker 2.0
Tissue: Blood
Condition: Chronic lymphocytic leukemia

Marker genes (4):
- CCR7 (C-C motif chemokine receptor 7): experiment (PMID 30906665)
- CD27 (CD27 molecule): experiment (PMID 30906665)
- CD45RA: experiment (PMID 30906665)
- CD45RO: experiment (PMID 30906665)

Papers: Multiparametric analysis of CD8 + T cell compartment phenotype in chronic lymphocytic leukemia reveals a signature associated with progression toward therapy. Oncoimmunology 2019 (PMID 30906665)
